# hyperlysinemia

Organism: Homo sapiens
Source: GenCC gene-disease validity submissions

Genes (1):
- AASS (aminoadipate-semialdehyde synthase): moderate (autosomal recessive, Ambry Genetics); definitive (autosomal recessive, ClinGen) PMID:4385118 PMID:10775527; strong (autosomal recessive, Labcorp Genetics (formerly Invitae)) PMID:23570448 PMID:23890588; supportive (autosomal recessive, Orphanet) PMID:10775527 PMID:23570448; 2 more

Identifier: MONDO:0009388
